# PMAIP1

Organism: Homo sapiens
Source: Harmonizome dataset Pathway Commons Protein-Protein Interactions
Set type: interacting protein
Association: protein-protein associations from low-throughput or high-throughput protein-protein interaction data
Measurement: association by data aggregation

phorbol-12-myristate-13-acetate-induced protein 1.  (NCBI Entrez Gene Database, 5366)

Genes (17):
- ELAVL1 (ELAV like RNA binding protein 1)
- BCL2L2-PABPN1 (BCL2L2-PABPN1 readthrough)
- BCL2A1 (BCL2 related protein A1)
- UCHL1 (ubiquitin C-terminal hydrolase L1)
- BCL2L1 (BCL2 like 1)
- BAK1 (BCL2 antagonist/killer 1)
- UBC (ubiquitin C)
- BCL2L11 (BCL2 like 11)
- CDK5 (cyclin dependent kinase 5)
- PPBP (pro-platelet basic protein)
- HUWE1 (HECT, UBA and WWE domain containing E3 ubiquitin protein ligase 1)
- MCL1 (MCL1 apoptosis regulator, BCL2 family member)
- ZBTB16 (zinc finger and BTB domain containing 16)
- GSK3B (glycogen synthase kinase 3 beta)
- ONECUT1 (one cut homeobox 1)
- BCL2 (BCL2 apoptosis regulator)
- BAX (BCL2 associated X, apoptosis regulator)

Link: http://www.ncbi.nlm.nih.gov/gene/5366
